# schizoaffective disorder

Organism: Homo sapiens
Source: DISEASES (Jensen lab), knowledge channel; confidence from 1 to 5

A psychotic disorder that is characterized by recurring episodes of mood fluctuations and a loss of contact with reality.

Genes annotated directly: confidence 5, MedlinePlus (6):
GABRB1, GABRA4, GABRA5, GABRR3, GABRR1, GABRB3

Identifier: DOID:5418
Synonyms: schizoaffective disorders
Parent terms: is a psychotic disorder; is a Psychotic Affective Disorders
